Gene set: Fibrous dysplasia
Species: Homo sapiens
Database: Enrichr library Rare Diseases GeneRIF ARCHS4 Predictions
Set type: genes associated with a disease
Resource: https://www.ncbi.nlm.nih.gov/gene/about-generif

Genes (200):
ABCC1, ABL1, ACTN1, ACTN4, ADAM9, AFF4, AKT1, AKT1S1, ANKRD52, AP3D1, ARHGAP35, ARHGEF11, ARHGEF17, ATRN, BCAR1, BCL9L, BLTP2, BMP1, CALD1, CALR, CAPNS1, CARM1, CD151, CD276, CDC42BPB,
CDC42EP1, CENPB, CEP170B, CHPF, CHPF2, CKAP4, CLIC4, CLPTM1, CNOT12, COL12A1, COL16A1, COL18A1, COL1A1, COL5A1, COL6A1, COL6A2, COPG1, CRTAP, CTNNA1, CTNND1, CYFIP1, DAG1, DAPK3, DVL3, ECE1,
EHD2, EIF4G1, ERF, ERGIC1, EVC, EXT1, EXT2, FAM120A, FBN1, FGFRL1, FKBP10, FKBP9, FLII, FLNA, FLNB, FN1, FNDC3B, FRMD6, FSTL1, GALNT2, GANAB, GBF1, GIPC1, GNG12, GPC1,
GPR107, GRINA, GTF3C1, HDLBP, HEG1, HTRA1, IGF2R, IL13RA1, INF2, INPPL1, INTS1, ISY1-RAB43, ITGAV, ITGB1, ITGB5, KDM5C, KIF13A, KIF1C, KIRREL1, LAMB1, LAMB2, LAMC1, LAMP1, LASP1, LIMA1,
LMNA, LOXL1, LOXL2, LRP1, LRP10, LRRC59, LTBP2, MAP3K6, MAP4, MAPKAPK2, MARVELD1, MGAT4B, MICALL1, MINK1, MMP14, MOGS, MRC2, MXRA8, MYH9, MYO1B, MYO1C, MYO1E, MYOF, NACC1, NAGLU,
NCOR2, NDST1, NFE2L1, NIBAN2, NID1, NOMO1, NOMO2, NOP9, NOTCH2, NUCB1, OSMR, P4HB, PARVA, PDGFRB, PIEZO1, PKM, PLOD1, PLOD3, PLXNA1, PLXNB2, POFUT2, PPARD, PRRC2A, PTK7, PTPRK,
PVR, PXDC1, PXDN, RAB11FIP5, RAD23B, RARG, RCN3, RRBP1, SCAF1, SDF4, SEC16A, SEC61A1, SELENON, SERPINH1, SH3BP4, SH3PXD2A, SH3PXD2B, SHB, SHC1, SLC12A4, SLC39A7, SLC4A2, SMG5, SNX33, SORBS3,
STC2, SUPT6H, SURF4, SYDE1, SZRD1, TAOK2, TBC1D9B, TEAD1, TFE3, TIMP2, TM9SF4, TMEM184B, TMEM63B, TNFRSF12A, TPD52L2, TPM4, TRAM2, TRIO, TSPAN9, UPF1, VASN, WDR1, YAP1, ZC3H7B, ZDHHC5
